liminal part of the r6 alar plate
Mus musculus (genes given as human orthologs), Harmonizome dataset Allen Brain Atlas Adult Mouse Brain Tissue Gene Expression Profiles

Set type: tissue
Association: gene-tissue associations by differential expression of gene across tissues
Measurement: gene expression by in situ hybridization

High expression (606):
LXN, ITPR3, SLURP1, GML, PACRG, GEM, HMBOX1, TAPT1, MFAP3L, KCNJ14, PMP22, TDRP, AHNAK2, CASP14, SMCO1, SLC5A7, SLC26A5, CD151, FAM135B, DFFA, NINJ1, SLC35F2, HSPB8, TNS1, LRRC14,
CAST, CD55, CHP1, MSN, IARS2, MARCHF5, ANXA2, POLRMT, GPR107, MECOM, CAPN2, IP6K3, REEP1, CYB5R1, MCAM, ISOC1, DMP1, ARL6IP6, CIAPIN1, ATP6V1G1, SRP19, UMODL1, SARM1, ANO10, HCAR1,
DYNLT3, HPD, ANXA4, ANKS1A, GYG1, TTK, HSPB1, SLC18A3, PWWP3B, NRAP, PRSS37, ACLY, LAMTOR1, PRRG1, MRE11, MRPL47, PGAP4, TTBK2, SPRYD4, CPEB1, SLC7A14, EDF1, BABAM2, SGCB, LAYN,
NDUFB10, DPYSL3, RGS6, BSCL2, TNNT2, SHISAL2B, RPTN, KRT13, ANKRD6, CFL2, ZNF296, APOBR, HTR3A, CAPN1, TRIM42, CHODL, TRIM16, EPHB2, ITGB1, PCYOX1L, LIMS1, MRPL51, PAPPA, GMPR, NPEPL1,
ADAM19, PAQR7, ACAD11, BCKDK, TMTC1, DDX52, P2RX6, SYNC, SKP1, ADRA1A, SELENOO, TBC1D19, ACTR1A, LRSAM1, UPK3BL1, PDGFD, KLHL12, ABCA7, MICU3, DOCK11, BCAM, EIF3K, PARP16, SMAD1, WTAP,
MSANTD3, BCL2L13, MRGPRF, SERPINA3, CDA, TBC1D9B, AMER1, S100A10, UBE2V1, SYT3, ARHGAP35, MSH2, IL7, TIGD4, BTBD2, PSMB7, TMEM62, LSM3, SLC30A9, SNCG, NKIRAS1, SLC6A15, BEAN1, GLRX3, SEZ6L2,
GLRA4, RIMKLA, CHRM2, CCT7, HAL, SLC9A7, SLITRK4, PSMD13, USP20, PGS1, BICD2, CLINT1, ARB2A, SHLD1, GSR, PPP2R2B, CHMP3, WDR5B, SIGMAR1, STK32A, DCUN1D4, RFK, ATP9B, STIP1, SEC23A,
TMEM234, SIAE, SPR, AGTPBP1, SLC25A39, RARRES1, ERAL1, MAGEA11, NEFL, ASIC5, ANKLE1, SERINC3, CPT1A, PRKAR2A, FABP5, RET, ATP5MJ, CDK10, GPR82, UBQLN1, RALA, LIG4, TAS2R60, ACTB, PTGES3,
PFKFB4, LMOD2, HTRA1, PAIP2B, CSK, SLC15A5, SCAMP3, PUS7L, A4GALT, PRAF2, FLOT2, GLYAT, LGALS1, HCN1, RTN2, RSPO2, EHD3, CEACAM19, EPB41L3, SLC38A12, ANKRD35, COL14A1, COPB2, SH2D3C, DIPK1A,
ATP5PO, PFDN2, PCYT1A, OR4K1, ACAD9, LCP1, EIF1B, RPAIN, SLC10A4, OR13G1, UTP6, SCPEP1, PPCS, TRMT1L, PCYT1B, NDUFB7, TM2D1, NCOA7, ATIC, CYP7A1, EPRS1, FAM228B, ZNF654, PRXL2B, RAB2B,
EDA2R, EXOG, KCTD15, EIF4B, SLC38A4, RORC, CALCB, COMMD9, DMXL2, OAS1, LRP11, PIP4P1, HSPB6, NEK9, CISD3, HOXD9, UBE2N, JAK1, BBLN, SLC9A8, AEN, CAT, MYLK4, COQ3, AQP11,
MAP1B, CCDC184, RAPGEF6, PYGB, UAP1, DPCD, SCAMP1, TMPRSS5, RELB, CYP2U1, TRAPPC8, AXIN1, CPTP, URB2, CORO1C, VWA5A, TRIM72, POPDC3, PIP5KL1, DEGS1, LYPLA2, TNNI3K, KLRD1, SPINK5, MFSD8,
STMN3, KASH5, NCKIPSD, DOCK8, TBC1D2B, NDUFAB1, PAQR8, UFC1, FAIM2, PDHB, DDB2, LGI3, PELI3, TPD52L3, TUBAL3, NAP1L4, FZD8, KIF5A, HLA-A, ENDOD1, CNIH1, GHSR, MS4A6A, IRF9, CNNM2,
AGPS, SVIP, CYP51A1, DSCC1, ENTPD3, MMP13, QTRT2, ARL16, NEFH, ATR, CRBN, CPNE1, CHD9, TTLL12, ALKBH6, CPLX1, CYBC1, FAM89B, ALG2, RAB13, LYSMD1, COPG2, ACADM, MORF4L1, COPS5,
ZZEF1, FAM199X, SACM1L, TSEN34, CS, PDCD6IP, NXPE3, DIO1, DECR1, MMP19, OR8D4, SNIP1, LDAH, C5orf15, SFTPC, UFSP2, ZC3HC1, UBLCP1, THEM4, UTS2B, EXOSC3, LRRC27, PRELID3B, CDC34, ATOX1,
PSMC1, INCA1, MRPL12, SKAP1, TMEM43, GABARAP, ENOX2, MRPS33, ENTPD6, UBR1, ABCC1, SCAPER, SGCA, SLAIN1, SYT15, UHMK1, PGF, TRMT13, PNPO, SUSD2, CRYGB, PIGO, PIGZ, ZFP37, SPDYA,
PFN3, NUDT17, ATG7, SIT1, EPPK1, SLC28A2, AKAP12, WDFY2, VARS1, EIF5B, FKBP3, APMAP, CLCN6, ECHS1, CFAP221, TIRAP, SPIRE2, AK3, BCL6B, ECSCR, CDK2AP1, LIMK2, SIAH3, NOL3, TARS2,
ITGA6, HTRA4, RPL12, THOP1, DIS3, GPHN, FKBP2, IRAK3, CD302, KHK, MAP6, DUS1L, ACADL, ATP1B1, MIEN1, HGSNAT, ANAPC2, GBX2, TCP11L1, MT-ND3, NR2C2AP, FANCE, MFN2, EPC1, ZNF519,
IMPA1, CTIF, NPLOC4, SAR1B, TMEM87A, POLR2B, SSBP2, DMAP1, HDDC2, CCDC127, DRC3, AGTR2, GPATCH11, STAM, SNRPN, LYPLA1, MRPL52, LIFR, E2F6, TRIAP1, AGAP1, LDLR, MYL6, PLCE1, EMB,
ATP5F1D, PHF20, BBC3, BLMH, GSDMD, ZNHIT1, MPHOSPH8, MRPS35, PLEKHG4, TMEM231, PPL, RNF223, PSMD11, SERF2, MTIF3, PTX4, HSPB2, MATN3, NAA10, TBX20, SPATA21, NHERF2, PPM1J, MPDU1, TLN1,
CCM2, NDUFV2, FASTKD1, SLC9D1, GFUS, TCP1, HADHA, MRPS18B, EIF4E2, ATP5MF, NAALADL1, MRPL16, FUT1, SALL4, PGLYRP2, SMIM20, CENPQ, MTAP, POMGNT2, DRC2, SLBP, ZBTB25, SPDL1, PPP2R5B, TGM1,
NDUFB8, ERCC5, CALN1, NIPA1, TMEM184C, CEP152, G0S2, CDC25C, TMX3, HSD17B7, AFF3, FCHO2, TBX15, NDUFV3, APOA4, SMAD6, SOWAHD, PRPH, TRAF3, FSCN3, MARCHF1, TLR8, CCDC102A, CDR2, ZZZ3,
TMEM126B, MIA2, ATP6V1F, FSIP2, RYK, STK31, CC2D1B, TMIGD1, FLYWCH1, CADPS, SMG9, EMC9, IPO4, SCYL1, MRPL43, KIAA2013, ERICH6B, SAP30L, POLR1F, MRPS7, UTP3, MYO1C, MAP3K9, ODR4, KARS1,
UTF1, COPS8, NSG1, RABAC1, FERMT3, TMEM147, PSMC3, CNST, RARS1, TNFRSF21, ADIPOR1, PSMC2, EPC2, ACAT1, APLP1, CCDC81, ZUP1, DNAJB4, TMEM242, LCOR, SYNRG, SLC25A12, TMOD1, MCM9, LGALS8,
GTF2B, ABCB9, SSR2, CLMB, TRMT10A, MOSPD1

Low expression (607):
SLC66A2, NXPH3, HIC1, CAMK2A, PLCG1, PLA2G3, GRB7, NFIX, CALB1, PCDHGA10, PABPC4L, LAMC1, TRANK1, ZC3H6, RASD2, TNRC6B, H2BW2, CYSRT1, NEMP2, EGFR, ACTRT3, SCP2D1, MYO1B, RPP25L, PNPLA1,
CXCL14, DDX5, MANSC1, SNX15, PLK2, CIMIP5, SMC4, SBF2, GRK3, SDR16C5, IGFBP1, SAA2-SAA4, SSTR1, GRIK3, ARGLU1, PHC1, UCMA, RNF114, C16orf96, LOXL2, EIF4EBP1, SPATA4, SLC13A5, FOS, ETS2,
TUB, IYD, CCND2, SEC61A1, KLF5, PRKCE, TTYH1, DKK1, VAX1, FRMPD2, MMP14, FAM20A, GSC2, DPY19L3, HPDL, PNISR, ELK3, SLC25A38, FOXJ2, KIF4A, WNK2, SOX4, BHLHE40, AKR1C4, EFNA2,
IL17RA, ZNF292, TPRKB, OPCML, HMGN1, SPHK2, RXRG, PCDHGA8, B3GALT2, POLR2D, PPIC, ZNF658, ZFP36L1, ARHGAP29, CA12, UNK, SLC22A6, CD300LB, USP2, MOV10, SLC11A1, NDST1, SMC3, RINT1, LGR6,
TSPAN14, SVBP, BARHL2, GDPD2, GRIK1, CDKN2A, IFNA4, FBXL14, INTS14, PPP1R16A, IGFBP5, PPP2R2C, UQCC4, SOX2, FHIP1B, SERGEF, PDE5A, LGALSL, LCA5, TMEM91, ZFYVE21, TMEM164, ARG2, KANK3, OPN3,
GPR20, SMAD2, TCEANC, PDXP, SPHKAP, RIPOR2, BAHCC1, THBS4, DENND2B, ARNT, MEIS3, SAFB, XRCC4, CYP46A1, TWIST2, SRSF2, FER1L5, CATSPERG, PLK5, KCNK10, HTR5A, CD68, FBXO48, FBXO4, PCDHA7,
TRPV4, MPPED2, EFNB1, KCNF1, IGFBP4, QPCTL, PCDH18, CDK19, PRKD1, NHERF4, CD37, MAP3K10, KRT24, SOX14, DNTT, PRR15L, KLF4, RLN1, FKBP10, IFITM3, FCSK, GATC, CD300LD, SLCO2A1, VSIR,
MAP3K21, CCT6B, OR8I2, EPOR, DDR2, RBFOX1, CISH, PNLIPRP2, HOXA9, NUP107, LURAP1, DRD1, SEPTIN12, KYNU, CDK2, C3AR1, KIF24, SYNPR, PIP5K1A, CDH11, OR1Q1, TIAM2, NKTR, WIPF2, TMEM178A,
FXYD5, PRRG3, CTNNA2, ALDOB, LOC102288414, ZNF664, ACAD10, HIVEP2, KLK12, SFXN3, ATXN7L1, EPS8L2, MBD4, GAL3ST3, PDIA5, CCNT1, NCF2, PHC3, KRABD3, CNOT3, POLR2K, ZNF428, C1QC, CDC6, PRSS57,
SCN3A, RXFP3, HLF, RSBN1, LARGE2, NCOR1, H2AZ2, FADS2, ACSS1, BHLHE23, PLCXD3, SELPLG, ENOPH1, PCDHGA5, PRSS45P, NRXN1, SLC37A1, IGSF8, TAF6, FAM180A, APH1B, ZMYND8, PCP4, LRWD1, SYBU,
NNAT, ATF7, WFDC1, PPP3CB, C7, ZNF43, BMP2, DSCAML1, ANKRA2, SPAG5, TBCK, GPR132, SV2A, SAP18, CDK14, PRKG1, SLC6A1, PCDHGA7, PISD, ADGRG6, TSPAN5, EDNRA, RB1, POP4, LZIC,
ARHGEF39, CYP7B1, EBF1, MPP3, ZNF280B, IL13RA2, CPXM2, LHFPL2, PUM1, MARVELD1, SLC17A9, ARX, EEF2KMT, WDR33, KRT15, SAXO1, GJC1, PRDM1, CEBPA, KLK10, CD200R1L, CNFN, CHD1, GPR153, FBXL5,
KRTAP15-1, SPINT1, STUM, BCL9, PUM2, RAB28, LRTM1, PCDHA1, SELENOV, VEGFA, NHEJ1, SLC6A17, CUTC, PDX1, NPY, OTUD6A, TMEM119, ARL4A, CST5, MGAT5B, CLEC11A, ADAM29, CDK5R1, BCLAF1, GPR26,
ZER1, RAB17, STOX2, TNC, NHLH2, LRP6, SPNS3, LPL, SLC16A13, LPCAT3, AMMECR1L, CYYR1, RNF183, CXADR, CRTC3, PTHLH, TERF2IP, TNRC6C, AFAP1L1, FAP, COCH, JPH2, RTL6, RAB33A, CAPN6,
DSC3, ZNRF1, ZNF865, TNFAIP2, SEMA4C, ANPEP, GBP5, ATF5, FKRP, C1orf185, KDM3A, AGAP2, CNTNAP3, ARHGAP27, SAP130, TOB1, EPCAM, RMDN1, SPTBN1, SRCAP, NAA35, SNAI2, SLC16A11, KCNC1, ANKS4B,
ANO1, ZNF565, CD300A, RDH10, AUTS2, ZMIZ2, DAPK1, EGR1, CSTF3, AQP2, ITGA11, ZIC1, FABP4, KRTCAP3, PARD6B, DUSP3, DTX3, EIF2AK4, CASD1, PAOX, VPS13B, LRFN5, GLCE, SUMO2, SMARCC2,
SOX8, GLIPR1L2, CMIP, CYBA, KIRREL3, SMARCD1, PTH1R, GPR146, SPG21, P2RY1, RFX4, CPSF7, MSR1, TGS1, VOPP1, OTUB2, GCM2, GRIA2, SSPN, HOXA3, SLC1A3, RAPGEFL1, DOCK2, SEPHS2, PLEKHG6,
P2RX7, CBLL1, GALNT14, TENT2, HACL2, CCAR1, RNASE13, OSMR, GPR19, LRIT1, METTL2A, IFT38, ACOT2, FLI1, FAM107A, LONRF3, RGS12, LRRC38, YWHAE, CDKL5, ARMC10, TCF4, SHISA7, C1QTNF4, PIGL,
ETV5, PTPN2, SLC35A1, SASH1, AS3MT, LRATD2, BICDL2, LYRM9, EIF2AK2, HOXC9, PPP1R11, OR11L1, DGKB, RTN4R, NEUROD6, RGS8, CCL24, CYB5A, RASSF10, ITGB8, ABRAXAS1, PCDHA10, OR1B1, SP4, ACOX1,
C19orf44, ADAMTSL1, MRPL1, DGAT2, TTYH3, HNRNPC, PGGT1B, ZMYM4, DYNC2H1, RIMS3, OCLN, HSD17B6, BMP4, VPS33A, SLC60A1, EXD2, COL1A1, LAG3, MMP25, C11orf58, TRAM1L1, PCDHA4, S100A8, DIO2, COBLL1,
PWWP2A, ITM2C, DNMT3L, PLK4, ARFGAP2, PTPRB, CTH, ALX3, ARSB, TGFB1, RS1, DLG3, DEUP1, ASIC3, CDH2, PTK2, RNASE10, CYP2C8, TEX13A, CATSPERD, NOB1, SLC9A3, DLG1, ELAPOR1, ACSL1,
TKTL1, PLA2G2F, VCAM1, SHMT2, SERPINB12, OR10A2, CLIP2, NTSR2, BTG2, HOXA7, SLC22A25, SERPINB13, RELL1, TAF2, PPRC1, ID3, WWC1, COL18A1, ESAM, IRX1, PCDHGA9, FOXF2, MCOLN3, FZD7, FOXO3,
USHBP1, TMOD3, SNX33, PROS1, ATP13A5, RBM20, CCIN, TBC1D20, RXFP1, TMEM131L, SLF2, MAP7D3, C16orf90, SLMAP, NCEH1, ALDH6A1, SIX5, OR6A2, KCNIP3, RNF111, SPATA32, IL38, MYT1L, TTC14, FBXL3,
RBM7, MPP2, GKN1, AGBL3, TBPL2, PIGN, KIF16B, PEX2, GPRC5C, CCDC15, ERAP1, MAN2C1, DSG1, ZNF12, PTAR1, CTDSP2, OR2T1, SIRAL2, CYP21A2, BMP2K, MFSD2A, CD44, CHRM3, LSM11, SRSF6,
MARCKSL1, NCALD, ABHD15, CIRSR, PNLIP, IL10RB, ADAMTS8
